Organism: Homo sapiens
Source: Enrichr library Enrichr Libraries Most Popular Genes
Set type: genes that appear most often in gene set libraries or data types
Resource: http://amp.pharm.mssm.edu/Enrichr

Up-regulated or higher (102):
- RPL34 (ribosomal protein L34)
- IFITM2 (interferon induced transmembrane protein 2)
- MT2A (metallothionein 2A)
- RPL39 (ribosomal protein L39)
- FTH1 (ferritin heavy chain 1)
- HBA1 (hemoglobin subunit alpha 1)
- RPLP1 (ribosomal protein lateral stalk subunit P1)
- IER3 (immediate early response 3)
- S100A8 (S100 calcium binding protein A8)
- PABPC1 (poly(A) binding protein cytoplasmic 1)
- RPL28 (ribosomal protein L28)
- COL3A1 (collagen type III alpha 1 chain)
- RPL6 (ribosomal protein L6)
- S100A9 (S100 calcium binding protein A9)
- RPL23A (ribosomal protein L23a)
- DUSP1 (dual specificity phosphatase 1)
- TXNIP (thioredoxin interacting protein)
- LCN2 (lipocalin 2)
- RPSA (ribosomal protein SA)
- HSPB1 (heat shock protein family B (small) member 1)
- ALDOA (aldolase, fructose-bisphosphate A)
- HSPA8 (heat shock protein family A (Hsp70) member 8)
- RACK1 (receptor for activated C kinase 1)
- PTMA (prothymosin alpha)
- FOS (Fos proto-oncogene, AP-1 transcription factor subunit)
- RPL13A (ribosomal protein L13a)
- TMSB4X (thymosin beta 4 X-linked)
- IFI27 (interferon alpha inducible protein 27)
- SAT1 (spermidine/spermine N1-acetyltransferase 1)
- HSP90AA1 (heat shock protein 90 alpha family class A member 1)
- PSAP (prosaposin)
- ACTG1 (actin gamma 1)
- IFITM3 (interferon induced transmembrane protein 3)
- C3 (complement C3)
- FTL (ferritin light chain)
- B2M (beta-2-microglobulin)
- HSPA5 (heat shock protein family A (Hsp70) member 5)
- VIM (vimentin)
- SPARC (secreted protein acidic and cysteine rich)
- FN1 (fibronectin 1)
- ACTB (actin beta)
- RPS2 (ribosomal protein S2)
- SPP1 (secreted phosphoprotein 1)
- ANXA1 (annexin A1)
- SGK1 (serum/glucocorticoid regulated kinase 1)
- RPS23 (ribosomal protein S23)
- TUBA1B (tubulin alpha 1b)
- UBC (ubiquitin C)
- RPS17 (ribosomal protein S17)
- ANXA2 (annexin A2)
- RPL7A (ribosomal protein L7a)
- TMSB10 (thymosin beta 10)
- TUBA1C (tubulin alpha 1c)
- HSPA1A (heat shock protein family A (Hsp70) member 1A)
- LDHA (lactate dehydrogenase A)
- TPT1 (tumor protein, translationally-controlled 1)
- HBB (hemoglobin subunit beta)
- RPS6 (ribosomal protein S6)
- RPLP0 (ribosomal protein lateral stalk subunit P0)
- EEF2 (eukaryotic translation elongation factor 2)
- RPL21 (ribosomal protein L21)
- RPL5 (ribosomal protein L5)
- RPL3 (ribosomal protein L3)
- RPS11 (ribosomal protein S11)
- RPL10A (ribosomal protein L10a)
- TIMP1 (TIMP metallopeptidase inhibitor 1)
- CD74 (CD74 molecule)
- RPS7 (ribosomal protein S7)
- ISG15 (ISG15 ubiquitin like modifier)
- GAPDH (glyceraldehyde-3-phosphate dehydrogenase)
- PPIA (peptidylprolyl isomerase A)
- RPS27A (ribosomal protein S27a)
- RPS18 (ribosomal protein S18)
- CD63 (CD63 molecule)
- CXCL10 (C-X-C motif chemokine ligand 10)
- RPL41 (ribosomal protein L41)
- H3-3B (H3.3 histone B)
- HSP90AB1 (heat shock protein 90 alpha family class B member 1)
- PKM (pyruvate kinase M1/2)
- S100A10 (S100 calcium binding protein A10)
- DDIT4 (DNA damage inducible transcript 4)
- RPS5 (ribosomal protein S5)
- TUBA1A (tubulin alpha 1a)
- RPS19 (ribosomal protein S19)
- LGALS1 (galectin 1)
- CFL1 (cofilin 1)
- HLA-A (major histocompatibility complex, class I, A)
- CTSS (cathepsin S)
- COL1A2 (collagen type I alpha 2 chain)
- EEF1A1 (eukaryotic translation elongation factor 1 alpha 1)
- PRDX1 (peroxiredoxin 1)
- RPL8 (ribosomal protein L8)
- IFITM1 (interferon induced transmembrane protein 1)
- CEBPB (CCAAT enhancer binding protein beta)
- DYNLL1 (dynein light chain LC8-type 1)
- RPS3 (ribosomal protein S3)
- RPL13 (ribosomal protein L13)
- S100A6 (S100 calcium binding protein A6)
- RPS26 (ribosomal protein S26)
- RPL36A (ribosomal protein L36a)
- CALM2 (calmodulin 2)
- RPL19 (ribosomal protein L19)

Down-regulated or lower (100):
- ACTB (actin beta)
- ACTG1 (actin gamma 1)
- ALDH1A1 (aldehyde dehydrogenase 1 family member A1)
- ALDOA (aldolase, fructose-bisphosphate A)
- ATP5F1A (ATP synthase F1 subunit alpha)
- B2M (beta-2-microglobulin)
- CALM2 (calmodulin 2)
- CD81 (CD81 molecule)
- CFD (complement factor D)
- CFL1 (cofilin 1)
- COX6C (cytochrome c oxidase subunit 6C)
- COX7A2 (cytochrome c oxidase subunit 7A2)
- COX7C (cytochrome c oxidase subunit 7C)
- CST3 (cystatin C)
- DUSP1 (dual specificity phosphatase 1)
- EEF1A1 (eukaryotic translation elongation factor 1 alpha 1)
- EEF1B2 (eukaryotic translation elongation factor 1 beta 2)
- EEF1G (eukaryotic translation elongation factor 1 gamma)
- EEF2 (eukaryotic translation elongation factor 2)
- EGR1 (early growth response 1)
- EIF4A2 (eukaryotic translation initiation factor 4A2)
- FAU (FAU ubiquitin like and ribosomal protein S30 fusion)
- FOS (Fos proto-oncogene, AP-1 transcription factor subunit)
- FTH1 (ferritin heavy chain 1)
- GAPDH (glyceraldehyde-3-phosphate dehydrogenase)
- GPX3 (glutathione peroxidase 3)
- H3-3B (H3.3 histone B)
- HBA1 (hemoglobin subunit alpha 1)
- HBB (hemoglobin subunit beta)
- HSP90AA1 (heat shock protein 90 alpha family class A member 1)
- HSP90AB1 (heat shock protein 90 alpha family class B member 1)
- HSPA1A (heat shock protein family A (Hsp70) member 1A)
- HSPA8 (heat shock protein family A (Hsp70) member 8)
- ITM2B (integral membrane protein 2B)
- LAPTM4A (lysosomal protein transmembrane 4 alpha)
- LDHA (lactate dehydrogenase A)
- LDHB (lactate dehydrogenase B)
- LGALS1 (galectin 1)
- MT1X (metallothionein 1X)
- MT2A (metallothionein 2A)
- PPIA (peptidylprolyl isomerase A)
- PTGDS (prostaglandin D2 synthase)
- PTMA (prothymosin alpha)
- RGS2 (regulator of G protein signaling 2)
- RPL10A (ribosomal protein L10a)
- RPL11 (ribosomal protein L11)
- RPL12 (ribosomal protein L12)
- RPL13 (ribosomal protein L13)
- RPL13A (ribosomal protein L13a)
- RPL17 (ribosomal protein L17)
- RPL19 (ribosomal protein L19)
- RPL21 (ribosomal protein L21)
- RPL23A (ribosomal protein L23a)
- RPL27 (ribosomal protein L27)
- RPL3 (ribosomal protein L3)
- RPL32 (ribosomal protein L32)
- RPL34 (ribosomal protein L34)
- RPL39 (ribosomal protein L39)
- RPL4 (ribosomal protein L4)
- RPL41 (ribosomal protein L41)
- RPL5 (ribosomal protein L5)
- RPL6 (ribosomal protein L6)
- RPL7A (ribosomal protein L7a)
- RPL8 (ribosomal protein L8)
- RPL9 (ribosomal protein L9)
- RPLP0 (ribosomal protein lateral stalk subunit P0)
- RPLP1 (ribosomal protein lateral stalk subunit P1)
- RPS11 (ribosomal protein S11)
- RPS15A (ribosomal protein S15a)
- RPS17 (ribosomal protein S17)
- RPS18 (ribosomal protein S18)
- RPS2 (ribosomal protein S2)
- RPS23 (ribosomal protein S23)
- RPS25 (ribosomal protein S25)
- RPS26 (ribosomal protein S26)
- RPS29 (ribosomal protein S29)
- RPS3 (ribosomal protein S3)
- RPS3A (ribosomal protein S3A)
- RPS4Y1 (ribosomal protein S4 Y-linked 1)
- RPS5 (ribosomal protein S5)
- RPS6 (ribosomal protein S6)
- RPS7 (ribosomal protein S7)
- RPS8 (ribosomal protein S8)
- RPS9 (ribosomal protein S9)
- SELENOP (selenoprotein P)
- SGK1 (serum/glucocorticoid regulated kinase 1)
- SLC25A3 (solute carrier family 25 member 3)
- SPARCL1 (SPARC like 1)
- TMSB10 (thymosin beta 10)
- TMSB4X (thymosin beta 4 X-linked)
- TPT1 (tumor protein, translationally-controlled 1)
- TUBA1A (tubulin alpha 1a)
- TUBA1B (tubulin alpha 1b)
- TUBA1C (tubulin alpha 1c)
- TXNIP (thioredoxin interacting protein)
- UBB (ubiquitin B)
- UBC (ubiquitin C)
- VIM (vimentin)
- XIST (X inactive specific transcript)
- ZFP36 (ZFP36 zinc finger CCCH-type)

Gene list: Disease Perturbations from GEO
